Organism: Caenorhabditis elegans
Source: Alliance of Genome Resources curated wild-type expression

Genes expressed here (2):
- egl-18 (Putative transcription factor egl-18): (Nematoda Life Stage, in situ reporter) PMID:11532911
- elt-6 (Transcription factor elt-6): (Nematoda Life Stage, in situ reporter) PMID:11532911

Structure: MSpapapa
embryonic cell
Identifier: WBbt:0006308
Parent terms: is a embryonic cell
